Organism: Homo sapiens
Source: Alliance of Genome Resources disease annotations
Evidence codes: IAGP association of genotype and phenotype; IEA electronic annotation

Associated genes (1):
- SLC1A1 (solute carrier family 1 member 1): implicated, IAGP | implicated via orthology, IEA based on Slc1a1 (Mmu)

Disease: dicarboxylic aminoaciduria
An amino acid metabolic disorder that is characterized by an excess urinary excretion of aspartate and glutamate acidic amino acids.
Identifier: DOID:0060650
Synonyms: DCBXA; Dicarboxylic amino aciduria; Dicarboxylicamino Aciduria; dicarboxylicaminoaciduria; Glutamate and aspartate transport defect; glutamate-aspartate transport defect
Parent terms: is a autosomal recessive disease; is a intellectual disability; is a Renal Aminoacidurias; is a amino acid metabolic disorder
